Disease: Bardet-Biedl Syndrome
Species: Homo sapiens
Database: DisGeNET, curated associations
UMLS: C0752166
Class: Disease or Syndrome

Associated genes (13):
- MKS1 (MKS transition zone complex subunit 1): score 0.74; CTD, GENOMICS_ENGLAND, ORPHANET; 2 papers
- BBS10 (Bardet-Biedl syndrome 10): score 0.70; ORPHANET; 2 papers
- SDCCAG8 (SHH signaling and ciliogenesis regulator SDCCAG8): score 0.64; GENOMICS_ENGLAND, ORPHANET; 2 papers
- LZTFL1 (leucine zipper transcription factor like 1): score 0.64; ORPHANET; 1 papers
- BBIP1 (BBSome interacting protein 1): score 0.61; ORPHANET; 1 papers
- CEP290 (centrosomal protein 290): score 0.50; CTD; 1 papers
- ARL6 (ARF like GTPase 6): score 0.48; GENOMICS_ENGLAND; 1 papers
- IFT27 (intraflagellar transport 27): score 0.42; ORPHANET; 1 papers
- ALMS1 (ALMS1 centrosome and basal body associated protein): score 0.33; GENOMICS_ENGLAND; 1 papers
- IFT172 (intraflagellar transport 172): score 0.33; ORPHANET; 1 papers
- NPHP1 (nephrocystin 1): score 0.32; ORPHANET; 1 papers
- CFAP418 (cilia and flagella associated protein 418): score 0.32; ORPHANET; 1 papers
- TMEM67 (transmembrane protein 67): score 0.31; CTD; 1 papers
